# cyclic nucleotide phosphodiesterase activator activity

Organism: Dictyostelium discoideum
Source: Gene Ontology annotations
Aspect: molecular function
Evidence codes: IDA direct assay

Binds to and increases the activity of cyclic nucleotide phosphodiesterase.

Genes annotated directly (1):
- calA (hypothetical protein): enables, IDA (has input calcium(2+)) PMID:6243626; IDA PMID:6667031

Identifier: GO:0170005
Parent terms: is a enzyme activator activity
